Rho protein signal transduction
Candida tropicalis MYA-3404, Gene Ontology annotations

An intracellular signaling cassette in which a small monomeric GTPase of the Rho subfamily relays a signal.

Identifier: GO:0007266
Synonyms: Rho mediated signal transduction
Parent terms: is a small GTPase-mediated signal transduction
Aspect: biological process
Evidence codes: IEA electronic annotation

Genes annotated directly (1):
- RHO1 (Rho family GTPase): acts upstream of or within, IEA
